GOBP_REGULATION_OF_RELAXATION_OF_SMOOTH_MUSCLE
Homo sapiens, MSigDB 2026.2.Hs, GO biological process

regulation of relaxation of smooth muscle

Exact source: GO:1901080

Members (5):
- ABCC8 (ATP binding cassette subfamily C member 8)
- CARTPT (CART prepropeptide)
- GNAI1 (G protein subunit alpha i1)
- GRK2 (G protein-coupled receptor kinase 2)
- NPR3 (natriuretic peptide receptor 3)
